Disease: immunodeficiency 89 and autoimmunity
Species: Homo sapiens
Database: GenCC gene-disease validity submissions
Identifier: MONDO:0030484

Genes (1):
- CARD10 (caspase recruitment domain family member 10): limited (unknown, Labcorp Genetics (formerly Invitae)) PMID:32238915
